# Midi_436, allen brain

Organism: Homo sapiens
Source: Human Reference Atlas ASCT+B tables
Organ: allen brain
References: Siletti, Kimberly et al. 2022. "Transcriptomic diversity of cell types across the adult human brain." bioRxiv. https://doi.org/10.1101/2022.10.12.511898; https://doi.org/10.1101/2022.10.12.511898

Gene markers (3):
- BMPR1B (bone morphogenetic protein receptor type 1B)
- HMCN1 (hemicentin 1)
- OTX2-AS1 (OTX2 antisense RNA 1)

Located in: brain
